Organism: Rattus norvegicus
Source: miEAA, GO Annotations indirect mature

microRNAs (1):
- rno-miR-214-3p

microRNA set: regulation of extrinsic apoptotic signaling pathway in absence of ligand (GO:2001239)
